GO term: response to carbohydrate
Species: Homo sapiens
Database: Gene Ontology annotations
Description: Any process that results in a change in state or activity of a cell or an organism (in terms of movement, secretion, enzyme production, gene expression, etc.) as a result of a carbohydrate stimulus.
Identifier: GO:0009743
Synonyms: response to carbohydrate stimulus
Parent terms: is a response to oxygen-containing compound
Child terms with annotated genes: response to monosaccharide (138); response to disaccharide (4); cellular response to carbohydrate stimulus (94); response to sorbitol (4); response to raffinose (2)
Aspect: biological process
Evidence codes: IEA electronic annotation; TAS traceable author statement

Genes annotated directly (1):
- ME1 (malic enzyme 1): involved in, TAS PMID:8187880

Genes annotated directly: involved in, IEA (6):
GOT1, LYN, RAP1A, ADNP, G6PC1, MAP1B

Further genes annotated to more specific terms (150):
FSHB PRKAA1 APOA2 GRIA1 IRS2 CGA MIR320C1 NEUROD1 CALCRL MIR16-1 EIF2B3 LIN28A EGR1 OGT EIF2B4 MIR320E RAB11FIP5 TCF7L2 SELENOT MIR320A CAMP SLC2A5 SLC39A14 PFKL KAT5
ERN1 SMAD3 PDX1 CYBA ELAVL1 MIR320B2 ANGPT2 OPRK1 CYP7A1 PKLR CASP3 ZBTB20 CMA1 NR0B2 LPL GHRHR GCKR GUCA2B GPER1 PPARD VAMP2 GCK SOX4 NKX6-1 RAB11B
GIPR SLC29A1 RAB11FIP2 ITGA2 KCNB1 PRKACA HNF1A MIR337 SERPINF1 PCK1 HMGCS2 EIF2B1 ZBED3 SRF GPX1 MIR320C2 MIR320B1 GAS6 IGF1R ZFP36L1 MIR221 ADCY8 MIR320D2 RASAL2 FBP1
MIR15A SLC30A8 PLCB1 PTPRN SOD2 MIRLET7G CASR CLTRN SLC26A6 CAT UCP2 NKX2-2 GIP FSHR TXNIP GSTP1 TREM2 PRKAA2 COLEC12 NCF1 ADIPOQ XBP1 KAT7 GPLD1 GYS2
OXT TNF SREBF1 PAX2 FOXO3 GATA4 CA1 EIF2B2 ENDOG FIS1 ZNF236 GLCCI1 SELENOS LCN2 GJD3 NPTX1 UCN3 SLC12A7 COL1A1 SMAD4 NPPA CDT1 AGER GCLC MAFA
USF2 GCLM USF1 UNC13B COL6A2 CARTPT MIR320D1 EIF2B5 PCK2 HNF4A CLEC7A PTPRN2 TRA2B MLXIPL MAPK13 RACK1 THBS1 MIR146A TGFB1 COL6A3 LEP PPARA PNPLA3 MAP2K3 RPTOR
